# membrane depolarization during Purkinje myocyte cell action potential

Organism: Rattus norvegicus
Source: Gene Ontology annotations
Aspect: biological process
Evidence codes: ISO sequence orthology; ISS sequence or structural similarity

The process in which Purkinje myocyte membrane potential changes in the depolarizing direction from the negative resting potential towards the positive membrane potential that will be the peak of the action potential.

Genes annotated directly (3):
- Scn1b (sodium voltage-gated channel beta subunit 1): involved in, ISO
- Trpm4 (transient receptor potential cation channel, subfamily M, member 4): involved in, ISO
- Scn5a (sodium voltage-gated channel alpha subunit 5): involved in, ISS; ISO

Identifier: GO:0086047
Parent terms: is a membrane depolarization during cardiac muscle cell action potential; part of Purkinje myocyte action potential
